PARC syndrome
Homo sapiens, Enrichr library Rare Diseases AutoRIF ARCHS4 Predictions

Set type: genes associated with a disease
Resource: https://amp.pharm.mssm.edu/geneshot/

Genes (200):
USP12, FOXO4, CD274, SLC12A4, PRRC2A, CHMP4B, TRIP12, SLC15A3, PIP5K1C, LILRB2, WNK1, TLN1, SIGLEC1, IL13RA1, SLAMF7, STAT6, ISY1-RAB43, PPP1R9B, DNAJC5, INPPL1, HCK, GNS, RXRA, SUPT6H, CLCN7,
TNFRSF1B, NINJ1, SEC16A, TICAM1, PFKFB3, LASP1, TRAF1, SMG5, CDC42BPB, HTT, TRIM25, TAOK2, PHRF1, ARHGEF11, ARHGEF10L, TGOLN2, FLII, ARHGEF2, KLF13, BCL3, TBC1D2B, UPF1, TEP1, ADD1, ZNF710,
INF2, HELZ2, ZNF865, ZC3H12A, ERF, SLC38A10, SDF4, MED25, TJP2, WDR81, SOD2, SRRM2, ATRN, ACIN1, LRP1, ANXA11, EHBP1L1, MOB3C, MAN2B1, GAK, NDST1, SUN2, MAFG, RIPK1, TPCN1,
ABCD1, VASP, SPSB1, ICAM1, MGRN1, SBF1, EMILIN2, SIRPA, ZNF592, CEBPB, PIM3, TFE3, CIC, DVL3, PNPLA6, CAMTA2, CTSZ, SRCAP, GRN, DENND5A, SBNO2, ELF4, H6PD, ELL, AGPAT3,
RAB35, ADAR, PRKACA, FURIN, LRP10, KHNYN, PRKCD, KDM5C, SRC, DOT1L, MYO9B, AMPD3, RRBP1, BAG6, DHX58, REXO1, GAA, MOGS, TMBIM1, ZDHHC5, TBC1D9B, NFKB2, MYH9, AKT1, ARAP1,
WDTC1, EHD1, GNB2, N4BP1, FBRS, OGFRL1, SEPTIN9, AP5B1, ZC3H7B, PICALM, USP19, PPARD, PBX2, TRAPPC10, GNAI2, ABR, USF2, DNM2, ABTB2, TNFAIP2, RP11-958N24.1, TMEM259, CLPTM1, IQSEC1, MAPKAPK2,
PSAP, TMEM63B, PLEKHM2, CHST15, HDLBP, MGAT1, NOP9, ADORA2A, STK40, B4GALT5, HIRA, TOM1, PPP1R12C, OGFR, SH3BP5L, PCNX3, ARHGAP31, FCGRT, NCOR2, SCAF1, IGF2R, RNF19B, PPP3R1, SOCS3, GRAMD1A,
CMTR1, PACSIN2, ZSWIM8, RELB, PPP6R2, IL1RN, LAMP1, FOSL2, PPP6R1, NUCB1, ATXN2L, PLXNB2, ANAPC2, GRINA, UBR4, ABCC1, ACSL1, NFE2L1, TECPR2, TMEM127, TNIP1, RAPGEF1, RALGDS, MINK1, ATXN7L3
